GO term: amino acid binding
Species: Candidozyma auris
Database: Gene Ontology annotations
Description: Binding to an amino acid, organic acids containing one or more amino substituents.
Identifier: GO:0016597
Parent terms: is a binding
Aspect: molecular function
Evidence codes: IEA electronic annotation

Genes annotated directly: enables, IEA (6):
B9J08_004798 B9J08_002078 CJI97_004523 CJI97_003292 CJI97_002269 CJI97_004654
